# epidermal

Organism: Homo sapiens
Source: Harmonizome dataset Phosphosite Textmining Biological Term Annotations
Set type: biological term
Association: protein-biological term associations by occurrence of biological term in abstracts of publications describing phosphosite on protein
Measurement: association by text-mining

Genes (375):
SMAD1 ITCH SGK1 VAV2 SOS1 STK11 CD3E PDE6G PGR EPHA3 CRKL ZYX STAT1 CTTN ARHGAP42 PDE4C MTOR AR TGM2 HSP90AA1 OCLN MAP3K7 NCOA2 GAREM1 RPS6KB1
RPS6KA4 EGFR ARAF KCNJ4 SRF SORBS3 TLR3 NEK6 DAPP1 KCNH2 DAPK1 RELA CDC42 PTGES3 MAPK3 RPS6KA5 SCNN1B DAZAP1 SHC1 TBC1D4 RPTOR ABL1 PKD2 PRKCE NDFIP2
TAB1 ATF1 AKT2 CALD1 CLDN4 PRKACA CCAR1 GSK3A NTRK1 BTK PTPN1 SMAD3 MAPK15 SUPT5H H3-3B RPS6 LRRK1 SH2D3A CLIP1 RIPK2 ARHGEF7 MYH10 RASA1 CBL PPARG
PDGFRB PLSCR1 AQP2 FLNC PTEN PNPLA8 DCLRE1C CALM1 CTNNA1 EZR TRPC6 FOXO3 RACK1 TP53 ARPC1B ADAM17 FER DLX3 AKT1 LIMA1 KLF11 RIN1 CDKN1B ZFYVE16 PRKAA1
PTK2B EPHA5 MYH9 PCNA TOM1L1 AP2B1 ACACA PNCK SPRY2 PLD1 GSTP1 SPHK2 MET ATF7 ESR1 NFKBIA GPM6A HIP1 USP8 VIPAS39 CRK FAS EXOC7 KRT18 NOS1
MMP14 MVB12B ASAP3 KCNN1 BCAR1 PDCD6IP PRKCD KCNJ2 MEF2A EIF4EBP1 ESR2 DNM1 RHOB ERBB4 LIMK1 DUSP16 DOK1 PRL FGD1 PSTPIP1 TEK CHN2 NOS3 MAGEA11 LRP1
STAM2 CDH2 GRK2 SRPK1 CAD WWOX DGKD FOXC1 HDAC6 KDR JUND ARHGAP5 PRKCZ PAK2 KCND3 PTK6 CASP9 CDCA5 IQGAP1 BDKRB2 ELK1 CTNNB1 NOS2 MAP2K1 EPB41
RUFY1 CDKN1A FLNA EPHA4 MVB12A FLT1 ACTN4 JUN PDE4D AGTR1 PDE4B TBC1D1 PTPRA TSC2 RAF1 CHKA PDPK1 PRKCA MAPK7 CEBPB CYP19A1 ITGB4 EPOR SGK3 STAT5A
NR1I3 PNPT1 MCM7 CAV2 RGS16 CTNND2 FYN STMN1 BAIAP2 SHC3 CAMK2A CD247 TJP2 NR5A1 ZFYVE28 ARHGAP35 PTTG1 KRT8 GAB1 VAV3 PTPRE PLD2 IRS1 BRAF CREB1
SRSF1 KRAS ENAH NOXA1 ARAP1 PTPN11 ARHGAP12 CFL1 KSR1 SRC VIM HGS STAT3 BAD MYC PA2G4 PLCG1 ERBB2 IKBKB RPS6KB2 GRB2 MST1R KRT6C GGA3 PAK1
TNK2 GRB7 ERBB3 MAPK8 INSR AXL MUC1 IRF3 PEBP1 INPPL1 JAK2 MAP2K5 VASP HBEGF PRKD1 ARHGDIA CSNK2A1 PIP5K1C PIKFYVE ROCK2 CHEK2 ADCY6 CLTC CXCR4 UBTF
RB1 YES1 GSK3B H2AX FOS RPS6KA3 WASL CREBBP EIF2B5 ERRFI1 PEAR1 MAPT CDK1 YAP1 MEGF10 PTK2 CAPN2 PXN TGFB1I1 SH3PXD2A CA9 CHEK1 FGFR1 ITGB3 FLOT2
CTNND1 PKM PITPNA LPP CARHSP1 ATF2 DOK2 SH3GL2 HTR2A STAP2 RET SH2D3C BTG2 HSP90AB1 STAM TRPC4 OPRD1 LYN IRAK1 EIF2AK2 EIF2S1 PAK4 LCK CASP8 OPRM1
ARHGEF4 MSN SSTR2 CCDC50 BMP15 AKTIP TJP1 MAPK1 PREX1 KHDRBS1 RPS6KA1 SMAD2 H3C1 MAPK14 PIK3R1 YBX1 MEF2D NCOA1 H2BC3 GORASP1 IGF1R CSNK2B FHIT CDC37 E2F1
SPRED2 GJA1 PRKDC MAP2K2 FOXO1 BCR FLOT1 SPSB1 MYL12B JUP PPP2CA NR4A1 CAV1 MBP STAT5B CD34 EP300 PLCB3 NEK2 STAR ATM EPS15 LIFR NCOA3 ANXA1
